# proton-transporting ATP synthase activity, rotational mechanism (GO:0046933)

Organism: Mus musculus
Source: miEAA, GO Annotations indirect mature

microRNAs (2):
mmu-miR-34b-5p, mmu-miR-425-5p
